Organism: Homo sapiens
Source: ChEA3 tissue library, muscle
Content: genes co-expressed with the factor in samples of this tissue

Co-expressed genes (299):
ASXL3, TIA1, PTPRD, NOL4L, CSRNP3, TDRP, WNK3, NSUN7, EPB41L3, PLEKHA8, ZNF711, ZC2HC1A, MEX3A, E2F5, SMARCA1, NYNRIN, N4BP2, ADGRL1, ZNF521, NAB1, VANGL2, CTPS2, RUNX1T1, INTS6L, SUCO,
NAV2, NINL, PHC1, PCYT1B, MYEF2, PLEKHG4B, ENTPD4, AFF2, NRXN1, CTTNBP2, EPHB2, RIMKLB, DRC11, CASK, PJA1, ZNF83, USP51, DPY19L3, STK26, CIMAP3, NHSL1, MATN2, SETD5, ALDH7A1, KDM5B,
ZMYM3, GLI3, WSB1, SMO, ARHGAP42, NLGN3, EFS, MAGED2, SGPL1, IGSF3, ZSCAN12, SDK2, TSPYL3, INPP5F, ZNF840P, AGPAT4, SUPT20H, SYNGAP1, NLGN4X, MID1, SALL2, FBN3, ROBO2, LINGO1, ZNF69,
GRIP1, SNCAIP, NAALAD2, PURG, PLEKHG2, RBFOX2, ZNF561, TANC2, SYT10, GABBR1, LEF1, DAB1, CRISPLD1, SERINC5, CTNND1, DSP, CEP57, ZNF618, USP6NL, NSD3, ZKSCAN8, KCTD15, TGIF2, IGF2BP1, NEK3,
QPRT, TMEM200C, PHF21A, DPY19L2P1, TRIM24, TJP1, POLI, TRIM71, PRDM11, LEPROTL1, ZBBX, DLG3, ABI2, TRPC1, RSF1, ANKRD50, GPR173, ZNF391, DAAM1, COL4A5, PTPN13, PROM1, BCL9, CEP290, ZC4H2,
CCDC8, CBX5, MAGEL2, DSC2, IGF2BP3, NDN, MDFI, LIX1, PLEKHA5, TMEM167A, GRIA4, RNASEH1P1, FGD1, MEIS2, MTA3, SYCP2L, FAT3, EFNB3, PABPC4L, MAP9, GNAS, PARD6G, GDF11, IGF2BP2, CBL,
CXXC4, SPIN1, KCNMB4, DCAF7, COL4A6, CACNG4, DMTF1, FREM1, HIF3A, YWHAZ, NID2, KNDC1, DCAKD, ATXN7L3B, PLAG1, SEPTIN6, ATP1B2, WEE1, ZNF827, FRMD4B, DPY19L4, TLCD5, TSPAN18, COL27A1, PBX2,
DCHS1, PALM2AKAP2, ELAPOR2, MACROH2A1, ZNF280C, KCTD12, DNAJC6, TRIQK, SEMA6D, SPPL3, IL17RD, C1QTNF6, CCDC14, TP53BP1, ARMCX6, ZNF610, RAP2C, FXYD6, RIMBP2, PDE6B, KIAA0753, PRCP, ZNF608, RP11-350D17.3, TEAD2,
GPR37, ZNF702P, DOK6, SLC39A10, GLCCI1, SPTBN2, MAML3, ARL5B, TTC3, TMTC2, HUNK, FAM171A1, PGAP1, ADNP, SLC36A4, NXPH2, PTPRZ1, PRICKLE1, ZFP36L1, MATCAP1, CDC42BPG, TSPAN11, PANK3, ARID1A, NISCH,
TCF12, EDNRA, ARID3A, KCNIP4, ZNF320, PHACTR3, RGL1, MIR1915HG, ARMH4, FGD6, ARGLU1, BCL11A, ARMCX3, NCBP3, BCRP3, UNC5C, PJA2, SMARCE1, RYBP, MACROH2A2, ETV1, ARHGEF9, ADGRL3, PLPPR1, CACNA1D,
FLRT2, REST, MBOAT2, GPR63, CPXM1, RBPMS, PCDHA3, PKP2, SINHCAF, GLI2, CDH3, UGT3A2, MARK1, SOX12, FBN2, ADGRG6, RASL11B, CCNJL, ARMCX4, NBPF1, VCAN, PCDHA10, ZMYM2, NREP, ZC3H13,
ZFYVE16, HIC2, SHROOM3, ADGRL2, FZD3, TENM4, FBXO17, ABAT, EFNA4, F7, GALNT8, TCF7L2, HMGA2, ELFN1, WASF1, DIP2B, AP3M1, ITM2C, COL6A4P2, CES5AP1, LRRC1, CHKA, MGAT3, TTC23L

Transcription factor: ZNF334 (zinc finger protein 334)
